Set: eomes
Species: Homo sapiens
Database: Harmonizome dataset GeneRIF Biological Term Annotations
Description: eomesodermin. This gene belongs to the TBR1 (T-box brain protein 1) sub-family of T-box genes that share the common DNA-binding T-box domain. The encoded protein is a transcription factor which is crucial for embryonic development of mesoderm and the central nervous system in vertebrates. The protein may also be necessary for the differentiation of effector CD8+ T cells which are involved in defense against viral infections. A similar gene disrupted in mice is shown to be essential during trophoblast development and gastrulation. Alternative splicing results in multiple transcript variants. [provided by RefSeq, May 2013] (NCBI Entrez Gene Database, 8320)
Set type: biological term
Association: gene-biological term associations from literature-supported statements describing functions of genes
Measurement: association by literature curation

Genes (14):
HHEX IL7R CD300A HOXA9 KAT5 TBX21 ZNF154 ZBTB7B POU4F2 VIM CDX2 TWIST1 EOMES IFNG
